Gene set: Synthesis of PIPs at the Golgi membrane
Species: Homo sapiens
Database: Harmonizome dataset Reactome Pathways 2014
Link: http://www.reactome.org/PathwayBrowser/#/R-HSA-1660514
Set type: pathway

Genes (18):
VAC14, PIK3C2G, PI4KA, PI4KB, ARF1, ARF3, TPTE2, PIKFYVE, TPTE, PIK3C2A, PI4K2B, OCRL, PI4K2A, INPP5E, FIG4, PIK3C3, PIK3R4, SACM1L
